TCA Cycle - Detailed WP296
Saccharomyces cerevisiae, YeastEnrichr library WikiPathways 2018

Set type: genes taking part in a curated pathway

Genes (21):
KGD1 ACO2 SDH4 FUM1 SDH1 LSC1 MDH2 IDH1 PYC2 SDH2 KGD2 PYC1 ACO1 CIT3 LSC2 SDH3 CIT1 MDH3 CIT2 MDH1 IDH2
